Organism: Canis lupus familiaris
Source: Gene Ontology annotations
Aspect: biological process
Evidence codes: ISS sequence or structural similarity

Genes annotated directly (1):
- PLA2G7 (phospholipase A2 group VII): involved in, ISS

GO term: platelet activating factor catabolic process
The chemical reactions and pathways resulting in the breakdown of platelet activating factor, 2-O-acetyl-1-O-octadecyl-sn-glycero-3-phosphocholine.
Identifier: GO:0062234
Synonyms: 2-O-acetyl-1-O-octadecyl-sn-glycero-3-phosphocholine catabolic process
Parent terms: is a glycerol ether catabolic process; is a platelet activating factor metabolic process; is a glycerophospholipid catabolic process
